Transcription factor: ZBTB21 (zinc finger and BTB domain containing 21)
Species: Homo sapiens
Database: ChEA3 tissue library, cervix
Content: genes co-expressed with the factor in samples of this tissue

Co-expressed genes (300):
FBXW7 CEP290 PIGF ZBTB43 RP11-608O8.2 EIF2S2P5 RPL23AP43 USP16 RSBN1L ZUP1 GPATCH11 AFTPH CHIT1 FEM1C GAS2L3 PWWP2A MIER1 NBPF25P ZNF165 RP11-106M7.4 DNAJB9 HSP90AA5P STK33P1 TMEM50B KLRG1
VPS36 PUS10 FGF22 IKZF5 TEC TRAF6 IZUMO1 PHF11 CLK1 AC009950.1 RWDD3 MRPL50 ARHGAP12 ZNF326 SPAG9 SFR1 HECW2 DKK2 FGFR1OP2 MALT1 FSBP CREBRF PHACTR3 CSGALNACT2 KIF3A
IFT74 TUT7 ZFYVE16 CALML4 GRAMD2A GMCL1 ZNF449 SP4 ATF7IP2 MFSD8 DNAJB4 METTL25 FBXO34 CNOT2 ZFP91-CNTF NEMF ARID4B ZBTB18 ILDR2 SYNJ1 ZSWIM6 AC019181.3 EID2B POLK AC104634.3
FSD1L PCDH15 PIK3CG GALNT4 FKBP15 DNAJB14 RP11-144L1.8 GSDMB TBK1 RP11-461G12.2 LRRC28 SLAMF6 ZBTB1 CRYZL1 ZNF281 USP33 DNAJC5B EVI5 RNF141 ETFBKMT SELENOF CLEC2D ADNP2 FNIP1 ST3GAL6
RP11-57G10.1 CHST9 SYNPO2L HIKESHI AC092570.3 GPBP1 RAPGEF6 PNISR GMFB RBM25 SASS6 PRRG3 USP12 TMEM167A KRR1P1 RP5-966M1.7 IFT25 HNRNPDL ZNRF2 ID2 M1AP IFT88 FUT2BP WDR47 VPS50
KRIT1 KDM7A TRIM36 CYP2R1 RP11-162G10.1 RP11-488L18.4 MIER3 TMEM126A OFD1 RP11-705C15.2 CCDC126 CEP83 DNAAF6 ZNF280C USPL1 WASHC4 FOLH1 SMC5 ARFGAP3 ZNF92 C9orf85 CENPC GPM6A C1orf54 RP11-247I13.3
NR2C1 MTRNR2L3 RPL23P10 SLC5A3 SPRTN CPAP RP11-382D8.5 MRPL49P1 AC105339.1 EML4 RP11-561B11.2 RP13-130D24.1 ANKRD28 RP11-713H12.2 TIA1 DENND1B RPS4XP20 CPEB4 ZNF700 AASDH QRSL1 MTERF2 SCP2 PLA1A GZMK
CCDC82 GOLGA4 OR7E94P CCDC186 IGHVIII-44 GGT6 RP4-785G19.2 CTD-2349P21.1 ZNF555 S1PR3 EXOSC8 CMTR2 NPM1P14 TEX15 NCALD DCAF13 ZNF812P AP1AR UFM1 MYSM1 JCHAIN AC006994.1 CLHC1 ZNF663P RP11-681N23.1
IL22 ZGRF1 RP11-114H23.3 RIT1 RBM45 RPL21P43 RASGEF1B RPS19P3 LYSMD3 RP11-139K1.2 ZNF738 NUFIP2 XRN1 GOLGA6L7 RP11-346I3.2 AC008565.1 HLA-DPA2 NCF1 MMP8 RP11-851M3.1 RP11-87C12.2 BTN2A2 IGSF11 CTB-50E14.5 GOLT1B
IL17A NMRK1 DTHD1 RABGAP1L ZMAT3 RGS13 MTND6P9 PPP4R1L ZNF302 RUFY3 MORC3 NUB1 RP11-400K9.1 ZSCAN26 ERGIC2 RP11-473O4.1 SRSF11 HAUS3 RABGEF1 SAMD8 ARL5B UPF2 EML5 SOWAHA APOOL
ATP6V1C1 KRCC1 ZC3H11A RPS4XP7 ZBTB10 THOC1 RP11-432F4.2 SINHCAFP2 GPR34 RP3-347M6.1 RP11-476B13.2 ANKRD34B IDNK SPTY2D1 AC006994.3 ZNF599 PDC CHRNA6 TP53BP2 FAM133CP CHD1 JRKL RP11-215A21.2 LAIR2 IL2RG
DGKB SETP10 DCAF4L2 SAMM50P1 REG4 PDCD6IPP1 RP11-529H22.1 RO60 CH507-9B2.9 MLANA UCP1 RP4-591B8.2 C5 YPEL5 SGMS1 ELOCP19 MTRNR2L13 JAK2 HSPB9 RP11-15E18.5 TRMT13 RPL5P4 SRSF10P1 CICP19 EEF1AKMT2
